NONMMUG035281
Mus musculus, miEAA, NPInter mature

microRNAs (20):
- mmu-miR-1193-3p
- mmu-miR-15a-5p
- mmu-miR-15b-5p
- mmu-miR-16-5p
- mmu-miR-1907
- mmu-miR-195a-5p
- mmu-miR-210-3p
- mmu-miR-290a-5p
- mmu-miR-292a-5p
- mmu-miR-293-5p
- mmu-miR-322-5p
- mmu-miR-362-5p
- mmu-miR-370-3p
- mmu-miR-497a-5p
- mmu-miR-500-3p
- mmu-miR-503-5p
- mmu-miR-6342
- mmu-miR-6353
- mmu-miR-6419
- mmu-miR-670-3p
